Organism: Danio rerio
Source: ZFIN single-gene phenotypes, by affected structure or process
Aspect: biological process

Genes whose perturbation gives this phenotype (2):
- ago2 (argonaute RISC catalytic component 2): (disrupted) ago2<ya100/ya100> ZDB-PUB-110701-1
- dicer1 (dicer 1, ribonuclease III): (disrupted) dicer1<hu715/hu715> ZDB-PUB-110701-1

Phenotype: pre-miRNA processing
A process involved in the conversion of a pre-microRNA transcript into a mature microRNA molecule.
Identifier: GO:0031054
Synonyms: pre-microRNA processing
Parent terms: is a miRNA processing
